DYRK3 (Homo sapiens): relations recorded in MSigDB transcription factor motif sets

DYRK3 has its expression controlled by ATF1; CEBPA; CEBPB; FOXO4; HNF1A; LEF1; NKX2-1; TP53.